Organism: Homo sapiens
Source: Harmonizome dataset GO Cellular Component Annotations
Set type: cellular component
Association: gene-cellular component associations from curated gene annotations
Measurement: association by literature curation

Genes (18):
ANTXR1, APC2, CFL1, CSPG4, DPP4, EPHA2, FAP, FERMT2, ITGAV, ITGB3, KCNA2, NCKAP1, PDPN, PDXP, PLEK2, SLC39A6, SYNE2, VASP

Set: lamellipodium membrane
The portion of the plasma membrane surrounding a lamellipodium. (Gene Ontology, GO_0031258)
Link: http://amigo.geneontology.org/amigo/term/GO:0031258
